lipid storage
Mus musculus, miEAA, miRPathDB GO Biological process mature

microRNAs (5):
- mmu-miR-463-3p
- mmu-miR-206-3p
- mmu-miR-1a-3p
- mmu-miR-378b
- mmu-miR-151-3p
